Organism: Rattus norvegicus
Source: Gene Ontology annotations
Aspect: biological process
Evidence codes: ISO sequence orthology

Genes annotated directly (2):
- Ccdc88c (coiled-coil and HOOK domain protein 88C): acts upstream of or within, ISO
- Foxa1 (forkhead box A1): acts upstream of or within, ISO

GO term: respiratory basal cell differentiation
The process in which a relatively unspecialized cell acquires the specialized features of a respiratory basal cell.
Identifier: GO:1902691
Synonyms: airway basal cell differentiation
Parent terms: is a stem cell differentiation
